Organism: Mus musculus
Source: CellMarker 2.0
Tissue: White matter
Condition: normal

Marker genes (14):
- Apoe (apolipoprotein E): experiment (PMID 33606969)
- Axl (AXL receptor tyrosine kinase): experiment (PMID 33606969)
- Cd63 (CD63 antigen): experiment (PMID 33606969)
- Clec7a (C-type lectin domain family 7, member a): experiment (PMID 33606969)
- Cryba4 (crystallin, beta A4): experiment (PMID 33606969)
- Cst7 (cystatin F (leukocystatin)): experiment (PMID 33606969)
- Cx3cr1 (C-X3-C motif chemokine receptor 1): experiment (PMID 33606969)
- Fth1 (ferritin heavy polypeptide 1): experiment (PMID 33606969)
- Itgax (integrin alpha X): experiment (PMID 33606969)
- Lgals3 (lectin, galactose binding, soluble 3): experiment (PMID 33606969)
- Lpl (lipoprotein lipase): experiment (PMID 33606969)
- Rpl35 (ribosomal protein L35): experiment (PMID 33606969)
- Rps11 (ribosomal protein S11): experiment (PMID 33606969)
- Spp1 (secreted phosphoprotein 1): experiment (PMID 33606969)

Cell type: Microglial cell, White matter
Cell Ontology: CL:0000129
Papers: White matter aging drives microglial diversity. Neuron 2021 (PMID 33606969)
